Organism: Xenopus laevis
Source: Alliance of Genome Resources disease annotations
Evidence codes: IEA electronic annotation

Associated genes (2):
- spg21.L (SPG21, maspardin L homeolog): implicated via orthology, IEA based on SPG21 (Hsa)
- spg21.S (SPG21, maspardin S homeolog): implicated via orthology, IEA based on SPG21 (Hsa)

Disease: MAST syndrome
A hereditary spastic paraplegia associated with dementia.
Identifier: DOID:0060245
Synonyms: autosomal recessive spastic paraplegia 21; autosomal recessive spastic paraplegia type 21; hereditary spastic paraplegia 21; SPG21
Parent terms: is a dementia; is a syndrome; is a hereditary spastic paraplegia
